Crosslinking of collagen fibrils
Homo sapiens, Harmonizome dataset Reactome Pathways 2024

Link: https://reactome.org/PathwayBrowser/#/R-HSA-2243919
Set type: pathway
Association: protein-pathway associations from curated pathways
Measurement: association by literature curation

Genes (18):
PCOLCE, COL4A3, COL1A2, TLL1, BMP1, COL4A1, LOX, COL4A2, PXDN, COL4A4, COL4A6, LOXL4, COL1A1, LOXL3, COL4A5, TLL2, LOXL1, LOXL2
